GO term: macrophage colony-stimulating factor signaling pathway
Species: Homo sapiens
Database: Gene Ontology annotations
Description: The series of molecular signals initiated by the binding of the cytokine macrophage colony-stimulating factor (M-CSF) to its receptor on the surface of a target cell, and ending with the regulation of a downstream cellular process, e.g. transcription.
Identifier: GO:0038145
Synonyms: M-CSF signaling pathway; macrophage colony-stimulating factor signalling pathway
Parent terms: is a cytokine-mediated signaling pathway; part of cellular response to macrophage colony-stimulating factor stimulus
Aspect: biological process
Evidence codes: IEA electronic annotation; ISS sequence or structural similarity; NAS non-traceable author statement

Genes annotated directly (4):
- CSF1 (colony stimulating factor 1): involved in, IEA
- CSF1R (colony stimulating factor 1 receptor): involved in, NAS PMID:30066957; ISS; IEA
- IL34 (interleukin 34): involved in, NAS PMID:30066957
- MST1R (macrophage stimulating 1 receptor): involved in, IEA

Complexes and other annotated entities (1):
- IL34-CSF1R complex: involved in, NAS PMID:30066957
